Organism: Homo sapiens
Source: DGIdb

Targets (5):
- PBRM1 (polybromo 1): JAX-CKB
- PIK3CA (phosphatidylinositol-4,5-bisphosphate 3-kinase catalytic subunit alpha): JAX-CKB
- MYCN (MYCN proto-oncogene, bHLH transcription factor): CIViC
- ARID1A (AT-rich interaction domain 1A): CIViC, JAX-CKB
- EZH2 (enhancer of zeste 2 polycomb repressive complex 2 subunit): inhibitor; CIViC, ChEMBL, GuideToPharmacology, TTD

Compound: GSK126
